# Oculodigitoesophagoduodenal syndrome

Organism: Homo sapiens
Source: Enrichr library Rare Diseases AutoRIF Gene Lists
Set type: genes associated with a disease
Resource: https://amp.pharm.mssm.edu/geneshot/

Genes (16):
DDX1, DNAJC3, DOCK9, F5, HOXD13, IPO5, LRATD1, MBNL2, MYC, MYCN, NBAS, NES, PTEN, RAP2A, SLITRK1, STK24
